structural constituent of chromatin
Escherichia coli K-12, Gene Ontology annotations

The action of a molecule that contributes to the structural integrity of chromatin.

Identifier: GO:0030527
Parent terms: is a structural molecule activity
Aspect: molecular function
Evidence codes: IEA electronic annotation

Genes annotated directly: enables, IEA (6):
hupB, stpA, hupA, ihfB, ihfA, H-NS
